# cardiac muscle hypertrophy

Organism: Homo sapiens
Source: Harmonizome dataset GO Biological Process Annotations 2023
Set type: biological process
Association: gene-biological process associations from curated gene annotations
Measurement: association by literature curation

The enlargement or overgrowth of all or part of the heart muscle due to an increase in size of cardiac muscle cells without cell division. (Gene Ontology, GO_0003300)

Genes (8):
- CAMTA2 (calmodulin binding transcription activator 2)
- CSRP3 (cysteine and glycine rich protein 3)
- HDAC4 (histone deacetylase 4)
- HTR2B (5-hydroxytryptamine receptor 2B)
- OCRL (OCRL inositol polyphosphate-5-phosphatase)
- RYR2 (ryanodine receptor 2)
- TCAP (titin-cap)
- TTN (titin)

Link: http://amigo.geneontology.org/amigo/term/GO_0003300
